# SIX1 (SIX homeobox 1)

Organism: Homo sapiens
Source: ChEA3 tissue library, fibroblast
Content: genes co-expressed with the factor in samples of this tissue

Co-expressed genes (300):
CARD16, SH3BGRL3, IGFBP6, S100A10, PSMB1, RTL8C, WNT16, S100A6, CD9, YIF1B, MPG, NICOL1, DNPH1, C19orf33, HHEX, NAPRT, S100A16, HOXB7, PPT2, RPUSD3, PPP1R14A, NUDT22, UQCRQ, ETHE1, TMSB4X,
APRT, CAVIN3, NDUFAB1, LRRC17, PYURF, OST4, MTRNR2L12, CD59, YIF1A, APOBEC3C, TRMT112, CCN2, OCIAD2, LLNLR-285B5.1, TCN2, NBDY, S100A13, NDUFB10, MPV17, NCBP2AS2, EMC4, C2orf76, JTB, CST3, ATRAID,
KRT10, HOXB6, RAB34, MIF, COPS6, WDR83OS, MRPL22, LGALS3, DAP, WNT2, SNRPD2, TBCB, SCP2, CLMB, EMC6, NDUFS8, EID1, PPA1, FHL3, FST, MUC12, DGCR6L, PSMA7, SCCPDH, PRSS23,
TMEM179B, METTL26, SLC38A6, LRRC75A, GUK1, FTSJ1, PTN, MRPS26, NDUFB8, METTL27, CCDC51, AVPI1, RP11-793L10.1, ST6GALNAC5, ZNF706, PARK7, PRDX5, TFG, NOP10, NDUFA8, CAMK1, SLC38A5, LL22NC03-84E4.8, GS1-466O4.3, COX5A,
TMEM205, TMEM258, CNBP, DHRS4, RP11-678G14.6, NDUFA13, PRPSAP1, NME4, PRAF2, RNASET2, COPE, PSMA1, ATP5MJ, RP9, ARRDC1, IGKV2D-18, RPL29P29, RP11-406A20.5, GNG5, PLA2G12AP2, GTPBP8, ATP5MK, PDCD6, YWHAQ, ATP5PB,
CLIC1, MDP1, COMMD3, RP11-356K22.1, POLR2KP2, AC104451.2, MTCO2P3, NPW, LPAR1, SNTG1, IGHVII-30-1, HSD17B10, LAMTOR5, BRD9P1, MYD88, UBL5, RP1-90J4.2, CHMP6, RAB1A, LAMTOR2, MCUB, MRPL34, TMEM147, CYP4A27P, AC171558.1,
TIMM23, CTC-360J11.6, FBXL12, SPATC1L, OR4N4, OR4R3P, IGHVIII-20-2, PROCR, CIB1, DASS-161H22.6, RP11-185H22.1, OFD1P16Y, ZC3H15, RPL31P54, RP11-1360M22.10, GAPDHP17, ZNF519P2, TRAJ38, NDUFC1, NHP2, NOS3, NDUFS5, ARL2, USP9YP26, KDELR3,
OR5AL2P, ELK1P1, NFE2L2, MTND4LP21, MAS1L, RP11-1072C15.7, TRAPPC5, CLUHP1, IGHV7-40, CCDC28B, LYPD1, PSENEN, GPX4, MTCO3P30, RTL8A, CDY1B, TRAJ2, GSTP1, RP5-1193P9.4, RP11-490P13.2, TMEM9B, OVCA2, NPC2, SLC25A1, GLRX2,
SQSTM1P1, HLA-DRB9, ARPC2, RP11-683L23.6, MRPL55, TRGJP, RP5-891H21.1, ROMO1, MRPL27, DNM1P30, MTCO1P44, DEFB110, RP11-108M9.5, TRAJ26, ISCA2, RP11-790I12.4, IGLV3-7, TES, VN1R65P, RP11-480G7.3, THTPA, TRAJ42, TRBV5-2, SIGLEC26P, RP11-677O4.5,
RP11-375D13.1, CTD-2151A2.3, AC005178.1, RBBP4P6, RP11-108F14.1, IGKV2D-38, RP11-656A10.1, IGLJ7, CTA-21C21.1, RP4-562D20.2, RP11-524L6.3, RPL18AP17, RP11-73B8.3, MED28P6, CYP4A43P, RP11-448N11.3, LINC03052, RP11-76E17.1, AC005042.1, AC006499.9, AC007322.5, AC008622.1, AC008641.1, AC008746.10, AC010154.2,
AC010518.3, AC011380.1, AC012363.1, AC015818.6, AC016734.1, AC017019.1, AC018902.1, AC022210.1, AC026449.1, AC055866.1, AC063956.1, AC063956.2, AC069499.1, AC073130.2, AC087499.8, AC098784.1, AC104581.1, AC105009.1, AL135842.1, AL138751.1, AL158839.1, AL162426.1, AL356135.1, AP001888.1, CH17-184J24.3,
CH17-184J24.4, CH17-184J24.5, CH17-212P11.6, CH17-220P3.1, CH17-220P3.2, CH17-220P3.3, CR759815.1, CR847794.1, CT476828.1, CT476828.10, CT476828.12, CT476828.13, CT476828.14, CT476828.15, CT476828.16, CT476828.17, CT476828.18, CT476828.19, CT476828.2, CT476828.23, CT476828.24, CT476828.25, CT476828.3, CT476828.4, CT476828.6
